Set: mitochondrial RNA metabolic process (GO:0000959)
Species: Caenorhabditis elegans
Database: WormEnrichr library GO Biological Process GeneRIF
Set type: genes linked to the term through PubMed papers that mention both

Genes (49):
- cep-1 (Transcription factor cep-1)
- lbp-5 (Fatty acid-binding protein homolog 5)
- nlp-7 (Neuropeptide-like protein 7)
- moma-1 (MICOS complex subunit MIC27)
- fzo-1 (Transmembrane GTPase fzo-1)
- xbp-1 (X-box-binding protein 1)
- sod-3 (Superoxide dismutase)
- apn-1 (Apurinic-apyrimidinic endonuclease)
- hlh-30 (Helix-loop-helix protein 30)
- frh-1 (Frataxin, mitochondrial)
- lgg-2 (Protein lgg;Protein lgg-2)
- skn-1 (BZIP domain-containing protein;Protein skinhead-1)
- smn-1 (Tudor domain-containing protein)
- dlk-1 (Mitogen-activated protein kinase kinase kinase dlk-1)
- sod-2 (Superoxide dismutase)
- atfs-1 (Stress activated transcription factor atfs-1)
- pdr-1 (E3 ubiquitin-protein ligase parkin;RBR-type E3 ubiquitin transferase;Ubiquitin-like domain-containing protein)
- sar-1 (Small COPII coat GTPase SAR1)
- lin-4 (ncRNA)
- eat-3 (Dynamin-like GTPase OPA1, mitochondrial)
- mtcu-1 (TrmE-type G domain-containing protein)
- pmk-3 (Mitogen-activated protein kinase pmk-3;mitogen-activated protein kinase)
- ced-9 (Apoptosis regulator ced-9)
- dnj-27 (DnaJ homolog subfamily C member 10;Thioredoxin domain-containing protein)
- mma-1 (Leucine-rich PPR motif-containing protein, mitochondrial)
- atad-3 (ATPase family AAA domain-containing protein 3)
- cup-4 (Acetylcholine receptor-like protein cup-4)
- spg-7 (AFG3-like protein spg-7)
- trx-1 (Thioredoxin-1)
- miro-1 (Mitochondrial Rho GTPase 1)
- pck-1 (Phosphoenolpyruvate carboxykinase)
- vpr-1 (Major sperm protein)
- rpl-37A (Large ribosomal subunit protein eL43)
- hif-1 (Hypoxia-inducible factor 1;PAS domain-containing protein)
- dcr-1 (Death-promoting deoxyribonuclease)
- sek-3 (mitogen-activated protein kinase kinase)
- mev-1 (Succinate dehydrogenase cytochrome b560 subunit, mitochondrial)
- nuo-6 (NADH dehydrogenase)
- mtcu-2 (Protein MTO1 homolog, mitochondrial)
- har-1 (Hemiasterlin resistant protein 1)
- haf-1 (HAlF transporter (PGP related))
- fpn-1.1 (Solute carrier family 40 member)
- ceh-23 (Homeobox protein ceh-23)
- nduf-7 (putative NADH dehydrogenase)
- mttu-1 (putative mitochondrial tRNA-specific 2-thiouridylase 1)
- hmg-5 (HMG box-containing protein 5)
- pyk-1 (Pyruvate kinase)
- daf-16 (Forkhead box protein O)
- isp-1 (Cytochrome b-c1 complex subunit Rieske, mitochondrial)
